Gene set: Epicardial fat cells in Heart
Species: Homo sapiens
Database: Enrichr library Descartes Cell Types and Tissue 2021
Set type: marker genes of a cell type
Resource: https://descartes.brotmanbaty.org/bbi/human-gene-expression-during-development/

Genes (109):
ABCA12, ADAMTS3, ALKAL2, ATP7B, BDKRB1, BNC1, C1orf53, C1QL1, C3, CA9, CARNS1, CBLN2, CCNYL1, CDH3, CDON, CFB, CFTR, CHAC1, CLDN1, CPA4, CPB1, CRB2, CST6, CXCL6, DAW1,
ECRG4, EFEMP1, EPCIP, EPGN, EPS8L1, FAM110C, FBXL21P, FMO1, FSHR, FYB2, GADL1, GFPT2, GRB7, GSDMA, GSG1L, HAS1, HSD17B6, IGFBP5, IGHG4, ITLN1, KCNK15, KCTD4, KCTD8, KLK11, KLK5,
KLK7, KREMEN2, KRT5, KRT7, LINC00842, LINC00922, LINC01018, LINC02906, LRAT, LRP2, LRRN4, MAL2, MIR31HG, MKRN9P, MKX, MSLN, MYRF, NEBL, NEU4, NHERF4, NMU, NPFFR1, NPFFR2, NPHS1, NRG4,
NXNL2, PDZK1IP1, PDZRN4, PHYHIP, PLA2G2A, PLEKHH2, PPP4R4, PRG4, PRR15, PTPRQ, RAET1E, RARRES1, RHPN2, RSPO1, SACK1A, SBSPON, SCEL, SFRP5, SIM1, SLC4A4, SLC7A4, SLPI, SPRR2B, SPRR2F, TGM1,
TNFRSF11B, TNFRSF8, TRHDE-AS1, UBXN10, UPK1B, UPK3B, WNT2B, WT1, ZFP42
